ERBB2-ERBB4 signaling pathway
Mus musculus, Gene Ontology annotations

The series of molecular signals initiated by binding of a ligand to a ERBB4 receptor on the surface of a cell, followed by transmission of the signal by a heterodimeric complex of ERBB2 and ERBB4. ERBB2, which does not bind any known ligand, is activated through formation of a heterodimer with another ligand-activated ERBB family member such as ERBB4.

Identifier: GO:0038135
Synonyms: ERBB2-ERBB4 signalling pathway; HER2-HER4 signaling pathway
Parent terms: is a ERBB2 signaling pathway; is a ERBB4 signaling pathway
Aspect: biological process
Evidence codes: IDA direct assay; IEA electronic annotation; IGI genetic interaction; IMP mutant phenotype; ISO sequence orthology

Genes annotated directly (5):
- Erbb2 (erb-b2 receptor tyrosine kinase 2): involved in, IGI with Erbb4 PMID:12621152; IDA PMID:9556621; IEA; ISO PMID:19632177
- Erbb4 (erb-b2 receptor tyrosine kinase 4): involved in, IGI with Erbb2 PMID:12621152; IDA PMID:8702723; IDA PMID:9556621
- Ereg (epiregulin): involved in, IEA; ISO PMID:9556621
- Hbegf (heparin-binding EGF-like growth factor): involved in, IMP PMID:12621152
- Nrg1 (neuregulin 1): involved in, ISO PMID:19632177
